# acute-phase response

Organism: Homo sapiens
Source: miEAA, miRPathDB GO Biological process mature

microRNAs (3):
hsa-miR-451a, hsa-miR-223-3p, hsa-miR-125b-5p
